GO term: oocyte differentiation
Species: Drosophila melanogaster
Database: Gene Ontology annotations
Description: The process in which a relatively unspecialized immature germ cell acquires the specialized features of a mature female gamete.
Identifier: GO:0009994
Synonyms: oocyte cell differentiation
Parent terms: is a developmental process involved in reproduction; is a cell differentiation; part of oogenesis
Child terms with annotated genes: germarium-derived oocyte differentiation (32); oocyte development (137); oocyte fate commitment (2)
Aspect: biological process
Evidence codes: IDA direct assay; IEA electronic annotation; IMP mutant phenotype

Genes annotated directly (6):
- mio (missing oocyte): involved in, IMP PMID:14973288
- ranshi (ranshi): involved in, IMP PMID:20045686
- aub (aubergine): involved in, IEA
- Sxl (Sex lethal): involved in, IDA PMID:17067567
- piwi (P-element induced wimpy testis): involved in, IEA
- Atx2 (Ataxin-2): involved in, IMP PMID:12524342

Further genes annotated to more specific terms (153):
egl, mael, Moe, 14-3-3zeta, Lis-1, Khc, bru1, sqh, Sry-delta, spn-B, fry, asp, qin, chb, grk, Dhc64C, csul, slmb, glo, polo, muskelin, SmD3, cni, DCTN2-p50, aPKC,
tej, fs(1)K10, dap, tud, hts, spn-A, CkIIbeta, Sec5, tld, Set2, sll, sktl, wbl, capu, Elp6, swa, Ras85D, Pat1, cpa, mago, CG7483, exu, psq, Lkb1, Chc,
spn-E, mus301, Rbsn-5, del, lic, cic, stau, Rbfox1, baz, mir-184, par-1, cnc, tsu, BicD, msl-3, Rok, ItgaPS4, cup, Egfr, osk, scb, ItgaPS5, wek, Ge-1, l(2)gl,
chic, asun, krimp, bai, spir, drosha, mon2, milt, alpha-Spec, jagn, Gprk2, enc, dpp, smg, gus, msps, btz, ea, wisp, heph, sog, Vps25, spn-D, spn-F, DCP2,
orb, snRNA:U7, Rab11, Dg, Syp, vas, dlg1, rump, gammaTub37C, Tm1, scrib, capt, DCP1, sqd, Grip75, Pka-C1, cuff, Vps36, otu, AGO1, vls, pasha, sel, Rab6, Hsp83,
MESR4, Tbcb, nudE, Grip128, 14-3-3epsilon, Nup154, Pka-R1, nanos, Mos, flw, Mer, lost, armi, Hrb27C, Dcr-1, IKKepsilon, CSN5, Fmr1, lsn, loco, jvl, Kots, spz, CkIIalpha, Smn,
egh, papi, pAbp
